Organism: Homo sapiens
Source: miEAA, GO Annotations indirect mature

microRNAs (99):
- hsa-miR-221-3p
- hsa-miR-6805-5p
- hsa-miR-30a-5p
- hsa-miR-3180
- hsa-miR-6792-5p
- hsa-miR-24-3p
- hsa-miR-6722-3p
- hsa-miR-299-3p
- hsa-miR-4656
- hsa-miR-4649-3p
- hsa-miR-4763-3p
- hsa-miR-501-3p
- hsa-miR-200b-3p
- hsa-miR-4265
- hsa-miR-1908-5p
- hsa-miR-1915-3p
- hsa-miR-3919
- hsa-miR-6862-3p
- hsa-miR-6813-5p
- hsa-miR-7113-5p
- hsa-miR-6721-5p
- hsa-miR-133a-5p
- hsa-miR-143-3p
- hsa-miR-214-3p
- hsa-miR-502-3p
- hsa-miR-7162-3p
- hsa-miR-29c-3p
- hsa-miR-4284
- hsa-miR-3663-3p
- hsa-miR-1909-3p
- hsa-miR-5001-5p
- hsa-miR-133a-3p
- hsa-miR-4706
- hsa-miR-4731-5p
- hsa-miR-133b
- hsa-miR-4707-5p
- hsa-miR-6816-5p
- hsa-miR-6801-5p
- hsa-miR-4685-5p
- hsa-miR-6787-5p
- hsa-miR-3619-5p
- hsa-miR-2115-5p
- hsa-miR-4322
- hsa-miR-29b-3p
- hsa-miR-761
- hsa-miR-429
- hsa-miR-5088-5p
- hsa-miR-326
- hsa-miR-520a-5p
- hsa-miR-4489
- hsa-miR-29a-3p
- hsa-miR-4749-5p
- hsa-miR-525-5p
- hsa-miR-4736
- hsa-miR-6501-3p
- hsa-miR-6746-3p
- hsa-miR-4722-5p
- hsa-miR-3196
- hsa-miR-4430
- hsa-miR-663a
- hsa-miR-184
- hsa-miR-4681
- hsa-miR-4804-5p
- hsa-miR-4705
- hsa-miR-6848-5p
- hsa-miR-17-3p
- hsa-miR-6846-5p
- hsa-miR-4446-3p
- hsa-miR-5008-5p
- hsa-miR-185-3p
- hsa-miR-6088
- hsa-miR-7150
- hsa-miR-6802-3p
- hsa-miR-4283
- hsa-miR-4505
- hsa-miR-4533
- hsa-miR-1207-5p
- hsa-miR-145-5p
- hsa-miR-3180-3p
- hsa-miR-3180-5p
- hsa-miR-4492
- hsa-miR-4770
- hsa-miR-6784-3p
- hsa-miR-4673
- hsa-miR-3652
- hsa-miR-760
- hsa-miR-1247-3p
- hsa-miR-4498
- hsa-miR-6837-5p
- hsa-miR-6764-5p
- hsa-miR-335-5p
- hsa-miR-4296
- hsa-miR-5196-5p
- hsa-miR-583
- hsa-miR-5787
- hsa-miR-762
- hsa-miR-539-5p
- hsa-miR-6085
- hsa-miR-4747-5p

microRNA set: parallel actin filament bundle assembly (GO:0030046)
